apoptotic cell clearance (GO:0043277)
Drosophila melanogaster, FlyEnrichr library GO Biological Process GeneRIF Predicted zscore

Set type: genes predicted for the term from their co-expression with genes already linked to it

Genes (54):
Kdm2, SREBP, Akt, Map205, Cdc42, Chc, Cul4, kug, Dark, robo1, mib1, Dp1, LanB1, gbb, Hem, cora, AlaRS, Ge-1, Uggt, RNaseZ, Myo31DF, Moe, Sara, rod, spi,
SMC1, kto, Cyfip, kst, l(2)gd1, mop, cpa, loco, mys, Gp93, AGO2, Pak3, arm, Pi3K92E, fs(1)Yb, tefu, Rok, gammaCOP, GlyRS, Dcr-1, Khc, Swip-1, kuz, LanB2, Vang,
MAPk-Ak2, Dg, Madm, cher
